Kaposi's sarcoma
Drosophila melanogaster, Alliance of Genome Resources disease annotations

A connective tissue cancer that derives from lymphatic endothelium, and derives from spindle cells, results in formation of vascular channels that fill with blood cells, has material basis in Human herpesvirus 8 (Rhadinovirus humangamma8).

Identifier: DOID:8632
Synonyms: Kaposi sarcoma; Kaposis sarcoma; multiple idiopathic pigmented hemangiosarcoma
Parent terms: is a sarcoma; is a connective tissue cancer; is a Herpesviridae Infections; is a Vascular Tissue Neoplasms
Evidence codes: IEA electronic annotation

Associated genes (5):
- Rac1 (Rac1): implicated via orthology, IEA based on RAC1 (Hsa)
- htl (heartless): marker via orthology, IEA based on FGFR2 (Hsa)
- E(bx) (Enhancer of bithorax): implicated via orthology, IEA based on BPTF (Hsa)
- btl (breathless): marker via orthology, IEA based on FGFR2 (Hsa)
- Rac2 (Rac2): implicated via orthology, IEA based on RAC1 (Hsa)
